Organism: Rattus norvegicus
Source: TransmiR v3, literature

Activated microRNAs (1):
- rno-mir-1: PMID 25152367

Transcription factor: Myocd (myocardin)
